CRTAC1
Homo sapiens, Enrichr library BioPlex 2017

Set type: proteins that physically interact with the named protein or belong to its complex
Resource: http://bioplex.hms.harvard.edu/

Genes (17):
- A2M (alpha-2-macroglobulin)
- ASPM (assembly factor for spindle microtubules)
- BRIP1 (BRCA1 interacting DNA helicase 1)
- CFP (complement factor properdin)
- EFEMP1 (EGF-like fibulin extracellular matrix protein 1)
- KLHDC3 (kelch domain containing 3)
- MAPRE2 (microtubule associated protein RP/EB family member 2)
- MOCOS (molybdenum cofactor sulfurase)
- MTO1 (mitochondrial tRNA translation optimization 1)
- NOCT (nocturnin)
- RUVBL1 (RuvB like AAA ATPase 1)
- RUVBL2 (RuvB like AAA ATPase 2)
- TRAPPC10 (trafficking protein particle complex subunit 10)
- TRAPPC9 (trafficking protein particle complex subunit 9)
- VPS13A (vacuolar protein sorting 13 homolog A)
- WFDC2 (WAP four-disulfide core domain 2)
- ZMYM6 (zinc finger MYM-type containing 6)
